Gene list: pcb
Species: Homo sapiens
Database: Harmonizome dataset GeneRIF Biological Term Annotations
Set type: biological term
Association: gene-biological term associations from literature-supported statements describing functions of genes
Measurement: association by literature curation

Genes (10):
CYP19A1, IRF3, GSTP1, MIR191, GSTT1, TLR4, AHR, ESR1, VEGFA, CYP1A1
